GO term: sorting endosome
Species: Homo sapiens
Database: Gene Ontology annotations
Description: A multivesicular body surrounded by and connected with multiple tubular compartments with associated vesicles.
Identifier: GO:0097443
Parent terms: is a endosome
Aspect: cellular component
Evidence codes: IDA direct assay; IEA electronic annotation; IMP mutant phenotype; ISS sequence or structural similarity

Genes annotated directly (6):
- KDR (kinase insert domain receptor): located in, ISS; IEA
- ARHGAP1 (Rho GTPase activating protein 1): colocalizes with, IMP PMID:16380373
- LDLR (low density lipoprotein receptor): located in, IEA
- NRP1 (neuropilin 1): located in, IEA; ISS PMID:23639442
- PTPN1 (protein tyrosine phosphatase non-receptor type 1): located in, ISS; IEA
- CLTCL1 (clathrin heavy chain like 1): located in, IDA PMID:20065094
